# ESR1 T47D HG19

Organism: Homo sapiens
Source: ChEA3, ENCODE ChIP-seq library
Content: genes bound by the factor in one ENCODE ChIP-seq experiment

Putative targets (386):
PLA2G6, GREB1, NNT, C5AR2, SRI, UBE2R2, CA12, DNAJC5B, CD82, GUCA2B, AFF1, SETD2, MIEN1, EGOT, CCN5, EDN1, KCTD11, CEP135, PCP2, VPS26C, LMCD1, NIT1, NAT8B, CD46, HSD17B1,
SLC25A24, WIPI1, ANKRD62P1-PARP4P3, CASP7, MIR3188, FAM86EP, GAPDH, VNN2, BTBD18, ME3, EXOSC1, PHACTR1, KCNQ5, CUEDC1, LPAR1, MIR3155B, CLASP2, SNORD75, LMX1B, BNC1, MS4A7, DDAH2, MINDY1, GLI3, HSPA4,
ZBED1, SLC44A1, HOXC10, HSPB8, ASB13, MIR3614, MIR4446, SLC7A6, ARHGAP35, ZBED4, IL19, MIR196A2, KLF9, CCL15, KLF10, MIR4654, INPP5A, LY6E-DT, NUDT16L2P, MIR4633, PPM1M, ZBTB37, KRTAP4-8, TPM3, MIR4469,
EHD1, RALGPS2, USP31, TPD52L1, DIAPH3, TPBG, SEC31A, GCOM1, TRPS1, SPPL2A, NEAT1, PLCE1, CITED2, ZNG1C, DSTN, BHLHE40, TUBB2B, CRPPA, MIR365B, AGR3, TPCN1, ZCCHC7, ZSCAN31, TANK, GCLM,
MGP, NECAB3, THEM5, NUDT14, SLC4A7, MS4A15, GPC6, DECR1, KAT6B, KEAP1, ORMDL3, ARHGAP40, MIR4472-2, BRI3BP, PTGR1, MAGI3, ZNF532, SLC25A36, PLIN5, EIF4B, ANKRD40, MALAT1, MS4A6E, MPP7, PLA1A,
MCF2L-AS1, RCOR3, PGLYRP2, FAHD1, PHF13, BCAS1, CDS1, KCNA2, LY6E, BLVRB, ZSWIM6, BMF, VWA3B, ZNF185, MAP6D1, ARHGEF38, ZNG1A, HOXB2, STS, LINC00111, GUCA2A, MID1, ARRB1, PATJ, SLC22A5,
PLEKHH1, MIR3622A, TTC39C, SYT12, RAB40C, EBAG9, SNORD76, BATF, DSN1, KRT4, PDCL3, CLUH, HMGA1P7, CCDC88C, HR, TMSB4X, VWA2, GAMT, SPTBN4, CAP2, PAPSS2, ESRP2, MB, FOXK1, MIR4729,
PFDN2, CASTOR1, DRC10, MIR4530, SEPTIN9, LGI1, ERN1, LAMC1, TDRD9, FBP1, KDM4B, ZNF341, ARL3, TIPARP, KLK13, ZNF587, APOA1, BCL3, MCF2L, SPATA2, MS4A8, PDCD6IP, DOK7, UBQLN4, TPRG1,
ANAPC13, C1QTNF6, RBL2, MIR3622B, ZDHHC16, PDZK1, OLR1, MIR3193, MAT1A, SSTR2, MIR4505, STC2, CYP2R1, WWP1, KRT73, CT62, MIR326, JUND, UBE2I, DCUN1D3, TFF1, RERG, GRHL1, HSPB1, ENTPD3-AS1,
NRAP, TUBA1A, ZNF346, DHRSX, TLR6, SLFN5, ZNF44, CRKL, SFXN2, VIPR1, FUNDC1, KCNK6, ZNF823, ZBTB48, ARFGEF3, CST6, PLAC1, AKNA, UGT2B15, ZNG1E, DSCAM-AS1, ABCA3, MIR548J, STAT5B, CEP63,
CPM, LATS1, SERPINA1, NBN, ANXA6, ENGASE, IER5L, RNF144B, TNFSF15, SLC25A42, AGR2, ZNF669, B3GNT6, ZFYVE28, CLIC3, ABHD16B, MIR190B, DCAF10, SERPINA6, ATP13A2, SUMO1P3, CCNP, PRUNE1, ADAMTSL5, ANKRD2,
ST6GALNAC1, RNF223, CHPT1, PIP, STXBP2, MIR4698, TASOR2, CYP1B1, CYP51A1, TYW2, ERRFI1, MSMB, BCL6, SGK3, ITGB2, LDB1, WDR26, MED13L, KLHL21, MIR4692, MIR3936HG, ROBO3, TXNRD1, GAS5, KRT18,
FKBP4, NPR3, CLDN25, FREM2, KRT13, COL12A1, ABCA17P, SLC45A4, ESD, ECI1, ACBD5, IKBKG, TBC1D1, ABCC11, PA2G4P4, KRT23, TFAP2C, TIPARP-AS1, TJP3, CTSD, GSN, MIR4715, ANXA9, MIR3155A, MED4,
MBOAT1, POGK, SEMA3C, ADAMTS8, ADCY10, SNORD77, KIF9-AS1, SNORD74, KRTAP3-1, SLC26A1, MYZAP, RPS6KL1, MIR567, PRSS22, RBBP7, KCTD15, BFSP1, URB1, SNORA11B, UQCRBP1, ATP10A, MOB2, LYRM1, FUT4, CCL28,
TPD52L2, NDST1, H3P6, HUWE1, MIR4429, KCNJ1, GAA, FBXL3, SYT8, KLF6, H3-3A, MIR4725, ZNF552, MANEAL, PRDX6, SLC9A8, MYB, ANKRD40CL, MICOS10, SULT2B1, FMN1, FOXN1, CDCA7, LHX4, PCYT1A,
MIR4450, RARA, HAGH, AMOTL2, MYOG, ECEL1P2, OLIG1, PPM1J, TJP1, ZDHHC9, SKA1
